DG(18:0/0:0/20:5n3)
Homo sapiens, Harmonizome dataset HMDB Metabolites of Enzymes

Link: http://www.hmdb.ca/metabolites/HMDB56059
Set type: metabolite
Association: protein-metabolite associations by manual literature curation
Measurement: association by literature curation

Genes (108):
AGK, AKAP13, ARAF, ARHGAP29, ARHGAP45, ARHGEF2, ARHGEF28, AWAT1, AWAT2, BRAF, CDC42BPA, CDC42BPB, CDC42BPG, CDIPT, CDS1, CDS2, CEL, CHPT1, CIT, DAGLA, DAGLB, DEF8, DGAT1, DGAT2, DGAT2L6,
DGKA, DGKB, DGKD, DGKE, DGKG, DGKH, DGKI, DGKK, DGKQ, GAL3ST1, GMIP, KSR1, KSR2, LIPC, LIPE, LIPF, LIPG, LPL, MOGAT1, MOGAT2, MOGAT3, MYO9B, PCYT1A, PGS1, PITPNM1,
PLCB1, PLCB2, PLCB3, PLCB4, PLCD1, PLCD3, PLCD4, PLCE1, PLCG1, PLCG2, PLCH1, PLCH2, PLCZ1, PLEKHM1, PLEKHM3, PLPP1, PLPP2, PLPP3, PNLIP, PNLIPRP1, PNLIPRP2, PNLIPRP3, PNPLA2, PNPLA3, PNPLA4,
PRKCA, PRKCB, PRKCD, PRKCE, PRKCG, PRKCH, PRKCI, PRKCQ, PRKCZ, PRKD1, PRKD2, PRKD3, RAF1, RAPGEF2, RASGRP1, RASGRP2, RASGRP4, RASSF1, ROCK1, ROCK2, SGMS1, SGMS2, SLC27A1, STAC3, TNS2,
TRPC3, TRPC6, TRPC7, UNC13A, UNC13B, UNC13C, VAV2, VAV3
